Organism: Homo sapiens
Source: Enrichr library Rare Diseases AutoRIF Gene Lists
Set type: genes associated with a disease
Resource: https://amp.pharm.mssm.edu/geneshot/

Genes (82):
- POMC (proopiomelanocortin)
- CASP3 (caspase 3)
- SMAD3 (SMAD family member 3)
- POU4F1 (POU class 4 homeobox 1)
- PYGM (glycogen phosphorylase, muscle associated)
- SST (somatostatin)
- FGF2 (fibroblast growth factor 2)
- BAX (BCL2 associated X, apoptosis regulator)
- NEUROD1 (neuronal differentiation 1)
- ESRP1 (epithelial splicing regulatory protein 1)
- PIP (prolactin induced protein)
- CCNB1 (cyclin B1)
- DICER1 (dicer 1, ribonuclease III)
- TENM1 (teneurin transmembrane protein 1)
- ASH1L (ASH1 like histone lysine methyltransferase)
- LGALS3 (galectin 3)
- VIP (vasoactive intestinal peptide)
- SMAD4 (SMAD family member 4)
- CNTF (ciliary neurotrophic factor)
- MEN1 (menin 1)
- TRH (thyrotropin releasing hormone)
- FGF4 (fibroblast growth factor 4)
- RXRG (retinoid X receptor gamma)
- KLK2 (kallikrein related peptidase 2)
- SRI (sorcin)
- BMP4 (bone morphogenetic protein 4)
- TLR4 (toll like receptor 4)
- SMAD1 (SMAD family member 1)
- TAT (tyrosine aminotransferase)
- MMUT (methylmalonyl-CoA mutase)
- GAN (gigaxonin)
- PCNA (proliferating cell nuclear antigen)
- SLC2A11 (solute carrier family 2 member 11)
- IL11 (interleukin 11)
- MYC (MYC proto-oncogene, bHLH transcription factor)
- SRC (SRC proto-oncogene, non-receptor tyrosine kinase)
- SSTR2 (somatostatin receptor 2)
- AHR (aryl hydrocarbon receptor)
- GNAS (GNAS complex locus)
- ERBB2 (erb-b2 receptor tyrosine kinase 2)
- EGF (epidermal growth factor)
- ZIC3 (Zic family zinc finger 3)
- HP (haptoglobin)
- CRH (corticotropin releasing hormone)
- GPR101 (G protein-coupled receptor 101)
- CD14 (CD14 molecule)
- FSHB (follicle stimulating hormone subunit beta)
- LIF (LIF interleukin 6 family cytokine)
- RET (ret proto-oncogene)
- REN (renin)
- SP1 (Sp1 transcription factor)
- GAL (galanin and GMAP prepropeptide)
- PRL (prolactin)
- LHB (luteinizing hormone subunit beta)
- FAP (fibroblast activation protein alpha)
- APC (APC regulator of Wnt signaling pathway)
- BIRC5 (baculoviral IAP repeat containing 5)
- AIP (AHR interacting HSP90 co-chaperone)
- PTH (parathyroid hormone)
- SSTR5 (somatostatin receptor 5)
- DRD2 (dopamine receptor D2)
- POLE (DNA polymerase epsilon, catalytic subunit)
- GHRH (growth hormone releasing hormone)
- KLK3 (kallikrein related peptidase 3)
- KLK1 (kallikrein 1)
- CCND3 (cyclin D3)
- NRG1 (neuregulin 1)
- POU1F1 (POU class 1 homeobox 1)
- CYP19A1 (cytochrome P450 family 19 subfamily A member 1)
- FOS (Fos proto-oncogene, AP-1 transcription factor subunit)
- SDHB (succinate dehydrogenase complex iron sulfur subunit B)
- IGF1 (insulin like growth factor 1)
- NCOA3 (nuclear receptor coactivator 3)
- PTTG1 (PTTG1 regulator of sister chromatid separation, securin)
- PRKAR1A (protein kinase cAMP-dependent type I regulatory subunit alpha)
- PRLR (prolactin receptor)
- EGFR (epidermal growth factor receptor)
- MARCO (macrophage receptor with collagenous structure)
- IPO7 (importin 7)
- CHGB (chromogranin B)
- CDKN1B (cyclin dependent kinase inhibitor 1B)
- CFP (complement factor properdin)

Gene set: Prolactinoma familial
